disorganized retinal inner nuclear layer
Mus musculus (genes given as human orthologs), Harmonizome dataset MPO Gene-Phenotype Associations

derangement of the normal pattern of the retinal layer which contains the cell bodies of bipolar, horizontal, and amacrine cells (Mammalian Phenotype Ontology, MP_0008512)

Link: http://www.informatics.jax.org/searches/Phat.cgi?id=MP:0008512
Set type: phenotype
Association: gene-phenotype associations from phenotyping studies of knockout mice
Measurement: association by various assays depending on phenotype

Genes (10):
ASIC3, DSCAM, LGR4, LRP5, MAP1B, NR2E1, RPL24, RS1, SIRT1, VLDLR
